deaths
Homo sapiens, Harmonizome dataset GeneRIF Biological Term Annotations

Set type: biological term
Association: gene-biological term associations from literature-supported statements describing functions of genes
Measurement: association by literature curation

Genes (17):
- ABCA12 (ATP binding cassette subfamily A member 12)
- GPT (glutamic--pyruvic transaminase)
- FLT3 (fms related receptor tyrosine kinase 3)
- KCNH2 (potassium voltage-gated channel subfamily H member 2)
- KCNQ1 (potassium voltage-gated channel subfamily Q member 1)
- CST6 (cystatin E/M)
- APC (APC regulator of Wnt signaling pathway)
- CDKN1C (cyclin dependent kinase inhibitor 1C)
- GOT1 (glutamic-oxaloacetic transaminase 1)
- SLC6A4 (solute carrier family 6 member 4)
- CDKN2A (cyclin dependent kinase inhibitor 2A)
- GLDC (glycine decarboxylase)
- MUC1 (mucin 1, cell surface associated)
- C4B (complement C4B (Chido/Rodgers blood group))
- IGF2 (insulin like growth factor 2)
- SCN5A (sodium voltage-gated channel alpha subunit 5)
- CALCA (calcitonin related polypeptide alpha)
